Organism: Homo sapiens
Source: Harmonizome dataset Pathway Commons Protein-Protein Interactions
Set type: interacting protein
Association: protein-protein associations from low-throughput or high-throughput protein-protein interaction data
Measurement: association by data aggregation

Genes (468):
VPS25, DOP1B, CDIPT, SNX7, CDC23, LIN7C, YIF1A, SEC22B, MCM2, ARL2, RAB1A, EHD1, ATP6V1A, SEPTIN10, LAMTOR3, VASP, RAB3GAP2, DCTN2, CDC42BPG, ARHGEF26, YKT6, KIF11, SMC1A, RHEB, IST1,
CDK1, ARCN1, HAUS1, ERBIN, VPS37B, REPS1, LSG1, ARFGEF1, USO1, RAB18, STX12, FIG4, PIK3R1, RAB1B, SCAMP4, SLC30A9, PCYOX1, RABL2A, ACOT13, GPRC5A, EGFR, PPP1CA, RAB35, GBA1, KHDRBS1,
PTK2, MAPK3, SNAPIN, ABI1, ELMO3, FGD4, GOPC, VPS39, SNX17, CLN5, VPS51, SH3GLB2, TRAPPC5, PHLDA3, PICK1, HAX1, PITPNM1, ATP6V1D, RAB21, MAPKAPK2, SNX3, STXBP2, UBC, MYOF, VAPB,
NCAPG, PAX3, SDF4, DYNLRB1, MAPK13, BNIP1, VPS16, TXLNA, XPO7, NUDC, WASH2P, PRKAA1, STX3, PTPN9, SACM1L, USE1, SIGMAR1, ECSIT, ARFGEF2, ITPK1, CSNK2A2, SNX6, COPZ1, VPS52, RAC1,
KLC4, APPL2, HGS, CHP1, PTPN6, SCAMP2, KLC1, AP2M1, VAC14, GNAQ, ANKFY1, SNX12, TBC1D15, ADRM1, EPB41L5, TELO2, DOCK5, RAB8A, PGAM5, TAGLN2, ARHGEF1, SEPTIN2, GOLGA7, TNK1, PTK2B,
ANXA9, EHD4, TAP1, NF1, COPB1, ZWILCH, PTPN1, WLS, TAOK3, EXOC2, ACSF2, RAB7A, SCAMP3, SKP1, TBC1D17, ERBB3, EXOC3, NAPG, CLTA, RIN1, LAMP2, COG3, MOSPD2, BLOC1S4, TAP2,
SELENBP1, LYN, OXSR1, ATG3, FERMT1, VPS33B, SNX13, VRK1, GOSR2, STX4, DNM1L, XPO4, HOOK1, STAT5B, NSF, TTC19, EXOC5, PRKAB1, STAT5A, OSBP, RALA, DTNBP1, RAB20, PPT1, HIP1,
TJP2, SEC61B, STEAP3, ARFRP1, MAD2L1, RBX1, VPS18, BCAP31, SH3GLB1, KNTC1, RAB5A, NAGLU, AP1S1, RALB, DYNC1I2, GNA11, CSNK1D, LEMD3, GBF1, AP3B1, NCSTN, CIB1, STX7, SMAD2, COPB2,
GOLPH3, RAB43, PSEN1, JAK1, MAP2K2, NEK6, TTI1, RHOG, DYNC1LI1, XPOT, TBC1D4, STAT6, MAPK14, LAMP1, ERGIC2, NAAA, ATP6V1C2, CAB39, SMC3, SNX27, SEC61A1, GAPVD1, CALR, OSBPL8, ATP6V1H,
SMAD4, DYNC1LI2, WASHC5, AP2A2, PDCD4, RAB5B, CHEK1, RAB25, MON2, SCAMP1, PDZD8, SCFD2, LRBA, RRAS2, CUX1, COPE, MVB12A, ARHGAP17, ATP6V0C, PLA2G4A, AP2A1, SYK, UNC93B1, DGKQ, AP3M1,
FGD3, WASHC4, RHOT2, TGFBRAP1, SEL1L, USP9X, ILK, COG4, TRAPPC4, HLA-B, HTT, ROCK1, ARL6IP1, SGK3, NEU1, TRIM28, EPB41L2, ARL15, ARL5A, SCARB2, NRAS, ARHGAP8, RMND1, MVP, RPS6KA1,
ARHGEF10L, GM2A, PPP2R2A, SNX8, DUSP3, PMF1, RAB2A, MAP2K4, STAT3, STAT1, VPS11, MOB1B, PIK3R4, OSBPL3, TSC1, EXOC8, STX17, NEK9, MYO6, EXOC1, LANCL1, CTSA, RAP1A, VAMP3, TBC1D9B,
MAPK8, GOSR1, SNX14, PRKDC, VAPA, RUFY1, RAB9A, EXOC6, SPC25, NAPA, SEPTIN8, PRKAR2A, CALM1, PLEKHA1, GOLT1B, PPM1B, RAP2B, ARL8B, BLOC1S1, ZFPL1, ATP6V1B2, EXOC4, ATR, RB1, ERGIC1,
ANAPC7, STXBP3, MAPK1, SMC4, STX18, SCYL1, PDS5B, MTOR, PLIN3, NF2, SH3GL2, AP3S1, GTPBP1, RAB13, OSBPL11, RPS6KA3, WDFY1, GALC, SNX5, TBC1D1, GSK3B, PRKAG1, FLII, PDS5A, RAP1GDS1,
VPS33A, RIC8A, VPS26A, EPHB2, AP2B1, BAIAP2, ACAP2, RPS6KA4, BLOC1S2, CDK5, STARD7, VPS35, ABR, SFT2D2, RRAS, MAP1S, SEPTIN7, CKAP5, TLN1, WDFY3, GDI2, RSU1, CASK, RHOT1, CLPB,
DYNLL1, CDC42BPB, MAP2K3, IRF9, CDC42SE2, HOOK2, VPS28, CDC42, PTP4A1, VTA1, PLEK2, CPLX1, RINT1, SEC31A, PLEKHF2, SNAP23, BIN1, FNBP1L, SEPTIN9, STK38, SNX4, ZW10, AP3D1, TRAPPC3, STOML2,
NIBAN2, SNX2, TBC1D10B, ANXA6, TM9SF1, VPS36, SNF8, SYNJ2BP, URGCP, RANGAP1, TUBGCP2, DIAPH1, VPS45, DOCK1, STK39, SEC61G, CLASP2, CDK11A, ARHGEF2, STX5, ARAF, CLCN7, ARHGAP1, PITPNA, STAM,
GOLIM4, SNX1, RPS6KA5, SNX15, VPS29, GOLPH3L, ARHGAP18, SEPTIN11, SNTB2, EXOC7, TSG101, SNX9, ERLIN2, RHOF, HAUS3, CHMP6, AGK, PACSIN2, CISD2, PPP2R1B, SNAP29, ARAP3, SH3BP1, TMED1, HIP1R,
ARF6, COG5, RANBP1, GRTP1, KLC2, TNFAIP8, PHLDA2, RHOA, KIF5B, GADD45GIP1, TAOK1, SH2D3A, PSAP, NEDD1, SHD, EXPH5, NKIRAS2, ATP6V1E1

Gene set: PCTP
phosphatidylcholine transfer protein.  (NCBI Entrez Gene Database, 58488)
Link: http://www.ncbi.nlm.nih.gov/gene/58488
